Organism: Homo sapiens
Source: Harmonizome dataset COMPARTMENTS Text-mining Protein Localization Evidence Scores
Set type: cellular component
Association: protein-cellular component associations from automated text-mining of biomedical literature
Measurement: association by text-mining

Genes (17):
- MUC2 (mucin 2, oligomeric mucus/gel-forming)
- ZG16 (zymogen granule protein 16)
- CHST4 (carbohydrate sulfotransferase 4)
- FCGBP (Fc gamma binding protein)
- MUC12 (mucin 12, cell surface associated)
- MUC17 (mucin 17, cell surface associated)
- TLR5 (toll like receptor 5)
- AGR2 (anterior gradient 2, protein disulphide isomerase family member)
- TNFAIP3 (TNF alpha induced protein 3)
- TFF3 (trefoil factor 3)
- ITGAE (integrin subunit alpha E)
- SLC9A3 (solute carrier family 9 member A3)
- CLCA1 (chloride channel accessory 1)
- ADSL (adenylosuccinate lyase)
- MUC5B (mucin 5B, oligomeric mucus/gel-forming)
- IL10 (interleukin 10)
- CFTR (CF transmembrane conductance regulator)

Gene set: inner mucus layer
The inner of two mucus layers secreted by epithelial cells in the colon; the inner mucus layer is firmly attached to the epithelium, is densely packed with a compact stratified appearance and is devoid of bacteria. (Gene Ontology, GO_0070702)
